# G-protein coupled receptor binding (GO:0001664)

Organism: Caenorhabditis elegans
Source: WormEnrichr library GO Molecular Function AutoRIF Predicted zscore
Set type: genes predicted for the term from their co-expression with genes already linked to it

Genes (200):
aat-5, abts-3, ace-2, aex-3, aexr-3, arcp-1, atgp-1, atln-2, B0198.3, bam-2, bug-1, C03H5.6, C26D10.6, cab-1, cal-4, camt-1, cca-1, ccb-1, cdka-1, ceh-18, cest-19, cfi-1, cha-1, ckr-2, clh-2,
clip-1, cmk-1, cpna-5, daf-5, dep-1, dgk-1, dgk-3, dgk-5, DH11.5, dlk-1, dmsr-1, dmsr-8, dop-1, dop-2, dop-5, dyc-1, dyn-1, eat-4, egl-10, egl-19, egl-2, egl-21, egl-8, exc-7, exp-2,
F10E7.9, F21D12.3, F28E10.1, F32B5.7, F54G2.1, fmil-1, frm-3, frm-8, gar-1, gar-2, gbb-1, gbb-2, gfrl-1, glb-25, glc-3, glt-4, gpa-7, gpcp-1, H10E21.5, H11E01.3, hda-4, hif-1, hlh-30, ida-1, ilcr-1,
inx-1, jip-1, jnk-1, jph-1, K05F1.6, K09F5.6, kcc-2, kcnl-1, kin-1, kin-2, kin-29, klp-4, kvs-3, lec-3, lev-10, lgc-39, lgc-50, lgc-56, lim-9, lin-14, lin-2, madd-4, marc-5, mfsd-6, mgl-2,
mgl-3, mig-39, mpz-1, nca-2, ncs-2, ncx-2, ncx-4, nep-11, nep-2, nep-21, nep-26, nhr-1, nhr-157, nlg-1, nlp-14, nlp-8, nrsn-1, nrx-1, nssp-70, olrn-1, pde-1, pde-3, pde-4, pdfr-1, pef-1,
pghm-1, pitp-1, plc-1, pll-1, plx-2, prhg-1, ptl-1, ptp-1, ptp-3, qui-1, rab-3, rbf-1, rgs-6, rhgf-1, rig-3, rimb-1, rpm-1, rpy-1, sad-1, saeg-1, seb-3, sem-4, shl-1, sipa-1, slo-1,
slo-2, sma-9, spv-1, sul-2, syd-1, syg-1, T12A7.2, T13H5.1, T23F2.2, T28D6.4, T28D6.5, tax-6, tba-5, tmc-1, tom-1, tpa-1, trk-1, trp-2, twk-2, unc-1, unc-10, unc-103, unc-104, unc-13, unc-14,
unc-18, unc-2, unc-31, unc-36, unc-41, unc-43, unc-44, unc-49, unc-53, unc-58, unc-64, unc-7, unc-73, unc-79, unc-80, unc-82, unc-9, W05H12.1, xbx-5, Y47A7.2, Y54G2A.26, Y64G10A.7, ZC581.9, zfh-2, ZK265.7
